Organism: Homo sapiens
Source: Harmonizome dataset DisGeNET Gene-Disease Associations
Set type: disease
Association: gene-disease associations curated from genetic association studies
Measurement: genetic association by data aggregation from genome-wide association and other genetic association studies

Genes (22):
FGF23, PHEX, RAPGEF5, MME, SLC17A1, AVPR2, SPP1, BGLAP, KL, ENPP1, FGF2, PTH, ETFA, DMP1, CLCN5, PTRH1, ECE1, MUC1, KEL, SOST, ECE2, GH1

Gene set: Rickets, X-Linked Hypophosphatemic
Link: https://www.disgenet.org/browser/0/1/0/C3540852
